Organism: Homo sapiens
Source: miEAA, miRTarBase mature

microRNAs (25):
hsa-miR-106b-5p, hsa-miR-130a-5p, hsa-miR-135b-3p, hsa-miR-17-5p, hsa-miR-181a-5p, hsa-miR-181b-5p, hsa-miR-181c-5p, hsa-miR-181d-5p, hsa-miR-20a-5p, hsa-miR-20b-5p, hsa-miR-23a-3p, hsa-miR-23b-3p, hsa-miR-23c, hsa-miR-3117-3p, hsa-miR-3169, hsa-miR-32-5p, hsa-miR-3674, hsa-miR-449c-3p, hsa-miR-4759, hsa-miR-519d-3p, hsa-miR-8065, hsa-miR-8083, hsa-miR-92a-3p, hsa-miR-92b-3p, hsa-miR-93-5p

microRNA set: C2orf69
